Compounds and their targets, DrugCentral
Organism: Chlorocebus aethiops

clozapine: D(2) dopamine receptor (DRD2; pKi 6.6; gpcr)
clozapine: D(3) dopamine receptor (DRD3; pKi 6.33; gpcr)
haloperidol: D(2) dopamine receptor (DRD2; pKi 8.32; gpcr)
haloperidol: D(3) dopamine receptor (DRD3; pKi 8.52; gpcr)
remoxipride: D(2) dopamine receptor (DRD2; pKi 6.06; gpcr)
remoxipride: D(3) dopamine receptor (DRD3; pKi 5.34; gpcr)
